Relations of Homo sapiens ADIPOR1 in MSigDB transcription factor motif sets, through Pathway Commons

ADIPOR1 has its expression controlled by E4F1; GTF3A; MAZ; TFDP1.